# GOBP_PROTEIN_DNA_COMPLEX_ORGANIZATION

Organism: Mus musculus
Source: MSigDB 2026.2.Mm, GO biological process

protein-DNA complex organization

Members (183):
Ahr, Anp32b, Arid1a, Arid2, Asf1a, Asf1b, Atad2, Atad2b, Atrx, Baz1a, Bdp1, Brca2, Brd2, Brf1, Brf2, Cand1, Cdc45, Cdt1, Cebpg, Cfh, Chaf1a, Chaf1b, Chd1, Chd2, Chrac1,
Creb1, Daxx, Dmc1, Dnajc9, Donson, Dr1, Ep300, Esr1, Fignl1, Firrm, Gm20517, Gmnn, Grwd1, Gtf2a1, Gtf2a2, Gtf2b, Gtf2e1, Gtf2e2, Gtf2f2, Gtf2h5, H1f0, H1f1, H1f10, H1f2, H1f3,
H1f4, H1f5, H1f6, H1f8, H1f9, H2ab1, H2ab3, H2ac25, H2al2a, H2bc1, H3c1, H3c13, H3f4, H4c1, Hemgn, Hey2, Hmbox1, Hmgb1, Hnf1b, Hp1bp3, Ikzf1, Kat6a, Kat6b, Lin54, Macroh2a1,
Macroh2a2, Mcm2, Mcm3ap, Mcmdc2, Med1, Med10, Med11, Med14, Med15, Med16, Med17, Med18, Med19, Med21, Med22, Med23, Med24, Med25, Med26, Med27, Med28, Med29, Med30, Med31, Med4,
Med6, Med7, Med8, Med9, Mpo, Myc, Naa60, Nap1l1, Nap1l2, Nap1l3, Nap1l4, Nap1l5, Nasp, Nfkbiz, Npm1, Padi4, Pias1, Pole3, Polr1e, Psmc6, Rad51, Rad51c, Rad52, Rpl23, Rrn3,
Rsf1, Sart3, Set, Setd2, Shprh, Smarca2, Smarca4, Smarca5, Smarcb1, Smarcc1, Smarcc2, Smarcd1, Smarcd2, Smarcd3, Smarce1, Smyd3, Sox9, Spidr, Spty2d1, Ssrp1, Sub1, Supt16, Supt6, Swsap1, Taf1,
Taf10, Taf11, Taf12, Taf13, Taf1b, Taf1c, Taf2, Taf3, Taf4, Taf4b, Taf5, Taf6, Taf6l, Taf7, Taf7l, Taf8, Taf9, Tbp, Tcf4, Terf1, Thra, Tnp1, Trp53, Tspyl1, Tspyl2,
Tspyl3, Tspyl4, Tspyl5, Ubtf, Ubtfl1, Wnt10b, Zfp827, Zswim7

Exact source: GO:0071824
